Factor: Runx1 (runt related transcription factor 1)
Organism: Mus musculus
Source: ChIP-Atlas target genes
Method: ChIP-seq peaks within 1 kb of the transcription start site, averaged over public experiments; at most 1,000 genes are listed

Genes ranked by mean peak score (1000):
AI467606, Fam53a, Msh6, Erich1, Isca1, Brpf1, Polg, Copg1, Sde2, Cenpw, Orc5, Odad1, Mtmr4, Nfe2, Rpl22, Rwdd1, Wdr5, Dnajc10, Setx, Rbx1, Nop2, Rapgef6, Csnk1g2, Scrib, Mrpl45,
Otud6b, Dynlt1b, Zfp13, Ube2f, Cenpu, Dhrs11, Slc35a1, Wdr13, Usp36, Dhx16, Adnp, Gclm, Idh1, Pikfyve, AW549877, Stard9, Calu, Gtf2a2, Mtres1, Pcx, E4f1, Runx1, Stk32c, Lrrc27, Ankrd24,
Lysmd3, Prkag1, Bard1, Get4, Arl6ip1, Cks2, Aspscr1, Clic4, Cdc34, Lamtor5, Prdm4, Kdm5a, Zfp623, Cltc, Mief2, Ift57, Zfp963, Tsc22d2, Mtmr14, Usp12, Gspt1, Hinfp, Psma6, Slc39a13, Acss2,
M6pr, Hjurp, A730008H23Rik, Cep152, Atp7b, Alg11, Abhd1, Lss, Pcgf5, Sirt6, Eif4a1, Cnppd1, Retreg2, Ppat, Paics, Tmem65, Chaf1b, Zbtb9, Cfap20, Por, Atr, 1700065D16Rik, Tmem229b, Sfr1, Tut7,
Prkaca, Gxylt1, Slbp, Colgalt1, Abcf1, Birc2, Utp14b, Acsl3, Rasa1, H2az2, Morc3, Fam20b, Manf, Abhd17a, Mapk8, Sharpin, Maf1, Lnpep, Mrtfa, Pja2, Parp6, Nup107, Flii, Nt5dc3, Ost4,
Aldh3a2, Etfrf1, Dnai7, Xpc, Lsm3, G3bp2, Pwwp3a, Skic2, Nelfe, Faf2, Rab8a, Srd5a1, Nsun2, Runx3, Zfp512, Usp20, BC005624, Cnpy3, Ist1, Tle4, Alkbh7, Ski, Nub1, Pgp, Arpc2,
Poln, Haus3, Raf1, P4hb, Nktr, Trappc9, Myl6b, Med7, Ikbip, Apaf1, Xrcc6, Desi1, Slc25a4, Cuta, Tnrc6b, Yif1b, Wdfy2, Rfx2, Lmbr1l, Ppp3r1, Slc2a3, Zdhhc20, Nup54, Gatad2a, Myo9b,
Haus8, Amz2, Yars1, S100pbp, Clptm1, Kri1, Polr2j, Nfkb2, Vkorc1l1, Vps26c, Naa25, Ilf3, Strn, Pkd1, Ptpn22, Psmd7, Rbfa, Nfxl1, Add1, Odf2l, Camsap2, Tmem60, Phtf2, Sypl1, Tmem123,
Entpd7, Klhl21, Ubald2, Ect2, Spring1, Rnft2, Casp2, Mvk, Mmab, Fam219a, Dnai1, Zfp654, Cggbp1, Arnt, Wipi2, Spi1, Rps12, Dnpep, Hat1, Pim1, Mtch1, Zfp408, Esyt2, Zfand5, Ppm1g,
Bcl10, Prpf3, Slc25a23, Creld2, Alg12, Rnf149, Cyth2, Sphk2, Diaph1, Adipor1, Aacs, Pradc1, Cct7, B4galt1, Snd1, Atg7, Adss, Mis12, Derl2, Actr2, Inpp5k, Nup50, Pygo2, Nmt2, Usp28,
Clptm1l, Phospho1, Calm2, Ddx5, Spty2d1, Usp33, Cep95, Ccnt2, Osbpl2, Ppp1r11, Calm1, Trim24, Rab4b, Efcab14, Nat9, Sfxn5, Npc2, Isca2, Gcdh, Tnrc6c, Wasl, Limk1, Pofut2, Slc35e1, Uso1,
Usp22, Epg5, Mtmr12, Xpo6, Topbp1, Chd8, Calm3, Ints10, Magoh, Hapstr1, Rchy1, Ep400, Cbfa2t2, Slc19a2, Sh2b3, Lsm14b, Cyb5r3, Ptpn1, Cfp, Tex2, Atg5, Mospd3, Zbtb18, Vcf1, Mtnap1,
Pak4, Pcnp, Spen, Stk11, Setd3, Ccnk, F2r, Gpn3, Fam216a, Far1, Cpt2, Atp6v0a1, Sh3gl1, Sap30bp, Recql5, Tm2d3, Jund, Map4, Snrnp70, Avpi1, Canx, Stat1, Mmd, Cstf2, Srpra,
Foxred1, Gars1, Gatad2b, Fzr1, C9orf72, Skp1, Zfp1, Qtman, Yju2b, Kdm3a, Sertad3, Gins2, Tpmt, Kdm1b, Birc5, Agfg2, Chmp5, Bag1, Pdk1, Acsl1, Asb1, Slc25a32, Dcaf13, Tssc4, Zfp740,
Calr, Fam76a, Mbtps1, Cnnm2, Ubxn6, Cap1, Ncapg2, Ywhab, Bsdc1, Wwox, Frg1, Kmt5a, Actr3, Rer1, Morn1, Uap1, Pgap2, Nup98, Agl, Gpatch2l, Itgb1bp1, Cpsf3, Tent4a, Zfp706, Tmbim4,
Pet117, Kat14, Habp4, Ap3d1, Pabpc1, Dact3, Ascc3, Pin1, Mex3b, Hnrnpa3, Rpusd1, Chtf18, Iba57, Srebf2, C2cd2, Cyth1, Scaf8, Gpn2, Ap2a1, Rab6a, Selenof, Hs2st1, Pold1, Ppp1r2, Rpl37,
Arrdc2, Slc26a11, Sgsh, Slc25a39, Slc8b1, Tsga10, Sec31a, Stub1, Leng8, Ripk2, Dap3, Ssna1, Anapc2, Naa35, Lat, Abcb9, Copg2, Tax1bp1, Kifc1, Plag1, Hspa4, Tbc1d14, Zc3h6, Atosb, Rhbdd2,
St3gal3, Cds2, Rpl18, Tmem161b, Pnkd, Dclre1c, Pias4, Gabpb1, Kbtbd7, Nemp1, Nol6, Isy1, Usp32, Rnaset2b, Nabp1, Tbc1d31, Zfp688, Cep43, Rgs18, Smarcd2, Rrbp1, Ints3, Tmed2, Rab3gap2, Eprs1,
Fth1, Pole4, Gpbp1, Tbc1d23, Tatdn2, Mex3c, Cd276, Timm13, Lap3, Zfp868, Polm, Polr2g, Atm, Dgcr8, Orai1, Plrg1, Ap1s2, Npat, Slc3a2, Ddx41, Dynll1, Fhip1b, Slain2, Eloa, Tcf3,
Tpcn1, Drc10, Mief1, Tagap1, Flywch1, Bcl7b, Zgrf1, Larp7, Kctd9, Cdca2, Tpt1, Nudt2, Kif24, Ralgapa2, Cmtm6, Arih2, Med6, Nr2c2, Pmpca, Entr1, Ppme1, C2cd3, Snx32, Oga, Mdm2,
Pcyt1a, Elac2, Poc5, Uqcrq, Cdc42se2, Map3k2, Atp1b3, Gale, Kctd5, Csgalnact2, Zswim3, Acot8, Klf11, Casp8ap2, Znrf3, Znhit3, Rad23b, A130010J15Rik, Fdft1, Rab14, Tm9sf4, Exosc5, Bckdha, Stk25, Zbed4,
Tmx4, Kifc5b, Wdr19, Trappc2l, Galns, Pigm, Cox5a, Ccdc61, Ipo5, Gle1, Kat6b, Rae1, Ypel5, Ccdc9, Esrra, Opn3, Upf1, Rcl1, Zfp12, Pdia4, Golga5, Serp1, Eif2a, Gpr155, Ranbp3,
Kbtbd3, Aasdhppt, Ankrd54, Smpd1, Hmg20b, Pgls, Pcna, Vamp3, Mesd, Dcaf1, Ptcd2, Mrps27, Sel1l, Pcf11, U2af1, Ndufs7, Zfp607b, Rab5c, Vdac2, Armh3, Hmgcs1, Cep85, Elmo2, Dynlt1f, Dynlt1c,
Mylpf, Ncapg, Cdk4, Limk2, Actl6a, D8Ertd738e, Avl9, Dynlt2b, Zfp367, Abtb1, Nucb1, Suclg1, Hibadh, Rab22a, Nt5c3, Stxbp3, Arhgap30, Slc39a3, Rbm4b, Mrpl17, Rnaset2a, Blvrb, Psmb2, Seh1l, Nxt1,
Atp6v0a2, Aamp, Mmaa, Ndufs8, Kpna3, Szt2, Med8, Tbc1d10b, Lonp1, Catsperd, Acap2, Sec61a1, Dop1b, Lims1, Raly, Nolc1, Tmem59, Tceanc2, Ubr4, Dhrs9, Septin2, Hdlbp, Mrpl49, Fau, Rita1,
Ddx54, Napa, Ccnh, Lonp2, Pik3r2, Lin54, Ifnar1, Dynlt2a2, Dynlt2a3, Siral2, Tom1, Glcci1, Ctps1, Phf12, Tsc22d4, Zfp513, Zfp41, Katnb1, Smndc1, Slc38a10, Mpzl1, Cramp1, Ell, Eif2s1, Atp6v1d,
Ccnt1, Wwp1, Ints6, Akap11, Ift140, Mbd3, Uchl5, Ro60, Mtrf1l, Rab3d, Abhd11, Brat1, Lin52, Aldh6a1, Ttc41, Suco, Zfp438, Kptn, Tpst2, Prrc2a, Atad2, Tbl2, Ccm2, Tcf19, Cchcr1,
Nsmce1, Rasgef1b, Eif4ebp2, Sugct, Mplkip, Hsp90b1, Supt20, Rad21, Riok2, Ptpn4, Wdr47, Herc2, Sirt2, Nfkbib, Smarca4, Nudt1, Xab2, Pet100, Ankrd11, Marchf2, Tubg1, Retreg3, Xxylt1, Saxo6, Uspl1,
Pnpla7, Mrpl41, Atp6v1c1, Crocc, Nap1l4, Cdkn2aip, Harbi1, Atg13, Poli, Thap12, Rmnd5a, Pgam1, Itsn1, Cryzl1, Cep72, Tcte3, Pitrm1, Ddx55, Prkdc, Mcm4, Tmem167b, Atxn2l, Anapc11, Alyref, Psen2,
Hpf1, Zbtb5, Hsd17b7, Glce, Pnpla8, Snrpd2, Qpctl, Glrx5, Ngdn, Tjp3, Ift46, E2f8, Tef, Serpini1, Pdcd10, Ufsp1, Chlsn, Dock10, Ulk1, Camta1, Ints4, Unk, Prkar1b, Dnaaf5, Ercc2,
Tcp1, Mrpl18, Kti12, Arf2, Zfand2a, Pold3, Rspry1, Psme3ip1, Gatd3a, Mbd2, Mpc2, Dcaf6, Ddx21, Caprin2, Map3k14, Mgat1, Cnot1, Gdpgp1, Cib1, Csde1, Urgcp, Inpp5f, Kiz, Psmd8, Kmt2a,
Paip2b, Stip1, Supt4a, Pip4p1, Xtbd1, Mtf2, Golga7, Mnt, Arih1, Ccdc88a, Dnaja1, Pwwp2a, Ska2, Prr11, Srrm2, Rnps1, Erlin2, Relb, Metap1, Serf2, Papss1, Gm2a, 6430550D23Rik, Wdr89, Hspa4l,
Zdhhc16, Tmf1, Exosc1, Arpc3, Epb41, Ttc13, Arv1, Arid5a, Saraf, Eif3g, Ppp1cb, Tomm40, Tedc1, Abhd18, Swi5, Golga2, Heatr1, Lrch4, Rbm6, Fam161b, Coq6, Zhx1, Srcap, Taf6l, Rexo5,
Eri2, Tecr, Snx8, Tra2b, Pold2, Rlf, Fhit, Dad1, Abhd4, Tle6, Ergic3, Phf5a, Aco2, Ccdc186, Mlec, Ndel1, Pknox1, Slc25a28, Tomt, Lamtor1, Crem, Zfyve21, Xrcc3, Cdkn3, Ublcp1,
Tnfaip1, Ift20, Rpl27a, Rps19, Dhrs7b, Rock1, Prr14l, Ptbp1, Slc38a12, Dctpp1, Mob3a, Ube2d3, Zswim4, Proser1, Nhlrc3, Cox18, Ywhag, Grpel1, Rc3h1, Gmfg, Cdt1, Trmt10a, Nme1, Mttp, Gins4,
Asb7, Oser1, Ncbp3, Lmnb1, Spsb1, Ccdc62, Ifngr1, Tbccd1, Dnajb11, Ubp1, Abhd2, Cep350, Aen, Garre1, Tnfaip8, Hspe1, Hspd1, Slc15a4, Mfsd8, Vps29, Rad9b, Cnot10, Aktip, Ift172, Armc7,
Cic, Tle1, Ptcd1, Cpsf4, Pip4k2b, Zdhhc12, Bcap31, Ermardl1, Shld1, Bcl7c, Sertad2, Napepld, Tmem41b, Rfx1, Prpf40a, Arl6ip6, Ahcyl1, Sec23a, Tspyl1, Bod1l, Stk38l, Desi2, Tada2b, Rab40c, Cfap184,
Axin1, Gmds, Tpp2, S100a3, Pard6b, Ermardl2, Klhl18, Kif9, Iffo2, Prkab1, Sptlc2, Mxd1, Pierce2, Ccpg1, Cry2, Top2b, Gtf2e2, Spsb3, Nubp2, Zfp91, Myh9, Lpxn, Dazap2, Atox1, Mthfr,
Clcn6, Kctd21, Ubxn1, Zmynd19, Mphosph10, Mcee, Pacsin2, Rbbp6, Ntmt1, Cyrib, Fancc, Dcaf15, Hdgfl2, Yipf2, Timm29, Scrn3, Cirsr, Rmnd1, Dcph1, Ddost, Uvrag, Incenp, Lrpprc, Nbeal1, Prdx3,
Nabp2, Eef1g, Ddb1, Stat2, Ankrd37, Nsun4, Xkr8, Pdhb, Dhx35, Srp68, Cnot4, Mfn1, Ilrun, Rnf216, Sun1, Trip4, Wdr45b, Kif18b, Ermard, Zfp142, Bcs1l, Eif5a, Ctdsp2, Ciao2b, Mtch2
